Gene set: PMC2667788__F3
Species: Homo sapiens
Database: Harmonizome dataset PFOCR Pathway Figure Associations 2024
Description: Paracrine mechanisms in adult stem cell signaling and therapy (Pathway Figure Optical Character Recognition, )
Study: PMC2667788
Link: https://pfocr.wikipathways.org/figures/PMC2667788__F3.html
Set type: pathway
Association: protein-pathway associations extracted from figures in published literature
Measurement: association by literature curation

Genes (13):
CTNNB1, EPO, BAD, HGF, SFRP2, BAX, STAT3, WNT3A, RAMP3, IGF1, RAMP2, ILK, IL11
